Set: MP0003121 genomic imprinting
Species: Mus musculus
Database: Enrichr library MGI Mammalian Phenotype Level 3
Set type: genes associated with a phenotype

Genes (46):
Minute Ascl2 Mest Snord116 Cdkn1c Dio3 Gnas Smchd1 Snrpn Imebt2 Arid4a Plagl1 Rasgrf1 Sgce Abcb7 Imebt1 Ehmt2 Zfp57 Phlda2 Meg3 Hells IGDMR Grb10 Kcnq1ot1 G6pdx
Xist Rb1 Hdac8 Arid4b Igf2r Atrx Cited1 Axin1 Peg3 Gnasas1 Ube3a Igf1r Airn H19 Magel2 Dnmt1 Tsix mdlk1 Ndn Peg10 Gpc3
